Organism: Gallus gallus
Source: Gene Ontology annotations
Aspect: biological process
Evidence codes: IBA biological aspect of ancestor

Genes annotated directly (1):
- AASDH (aminoadipate-semialdehyde dehydrogenase): involved in, IBA

GO term: amino acid activation for nonribosomal peptide biosynthetic process
Activation of an amino acid for incorporation into a peptide by a nonribosomal process.
Identifier: GO:0043041
Parent terms: is a amino acid activation; part of nonribosomal peptide biosynthetic process
